Disease: infantile hypotonia with psychomotor retardation and characteristic facies-3
Species: Rattus norvegicus
Database: Rat Genome Database disease ontology annotations
Description: An autosomal recessive intellectual developmental disorder characterized by very poor, if any, psychomotor development, poor speech, inability to walk independently and onset at birth or in early infancy that has material basis in homozygous or compound heterozygous mutation in the TBCK gene on chromosome 4q24.
Identifier: DOID:0060935
Synonyms: IHPRF3; SYNDROMIC INFANTILE ENCEPHALOPATHY; TBCK-RELATED CONDITION; TBCK-RELATED DISORDERS; TBCK-related intellectual disability syndrome
Parent terms: is a autosomal recessive intellectual developmental disorder; is a Infantile Hypotonia with Psychomotor Retardation and Characteristic Facies
Evidence codes: ISO sequence orthology

Genes annotated directly (1):
- Tbck (TBC1 domain containing kinase): ISO from OMIM; ISO from ClinVar PMID:16199547
